Organism: Mus musculus
Source: miEAA, TransmiR Transcription factors precursor

microRNAs (40):
mmu-mir-101c, mmu-mir-106b, mmu-mir-1306, mmu-mir-15b, mmu-mir-16-2, mmu-mir-1934, mmu-mir-1947, mmu-mir-1951, mmu-mir-1970b, mmu-mir-25, mmu-mir-3062, mmu-mir-30b, mmu-mir-325, mmu-mir-3618, mmu-mir-421, mmu-mir-5134, mmu-mir-5622, mmu-mir-6345, mmu-mir-664, mmu-mir-6902, mmu-mir-695, mmu-mir-6965, mmu-mir-6975, mmu-mir-7003, mmu-mir-7008,
mmu-mir-7033, mmu-mir-7053, mmu-mir-7054, mmu-mir-706, mmu-mir-7061, mmu-mir-7084, mmu-mir-7089, mmu-mir-7119, mmu-mir-7578, mmu-mir-7661, mmu-mir-7674, mmu-mir-7679, mmu-mir-8094, mmu-mir-93, mmu-mir-9769

microRNA set: E2f1
